microRNA set: RBPMS
Species: Homo sapiens
Database: miEAA, miRTarBase mature

microRNAs (5):
hsa-miR-6128 hsa-miR-124-3p hsa-miR-6505-5p hsa-miR-98-5p hsa-miR-21-3p
